# glucose homeostasis

Organism: Homo sapiens
Source: Harmonizome dataset GO Biological Process Annotations 2023
Set type: biological process
Association: gene-biological process associations from curated gene annotations
Measurement: association by literature curation

Any process involved in the maintenance of an internal steady state of glucose within an organism or cell. (Gene Ontology, GO_0042593)

Genes (88):
- KCNB1 (potassium voltage-gated channel subfamily B member 1)
- CAV3 (caveolin 3)
- FGFR4 (fibroblast growth factor receptor 4)
- LRRC8A (leucine rich repeat containing 8 VRAC subunit A)
- HK2 (hexokinase 2)
- ACSM2A (acyl-CoA synthetase medium chain family member 2A)
- HECTD4 (HECT domain E3 ubiquitin protein ligase 4)
- POLR2D (RNA polymerase II subunit D)
- CARTPT (CART prepropeptide)
- BAD (BCL2 associated agonist of cell death)
- INPP5K (inositol polyphosphate-5-phosphatase K)
- RPS6 (ribosomal protein S6)
- GCG (glucagon)
- PIK3R1 (phosphoinositide-3-kinase regulatory subunit 1)
- BACE2 (beta-secretase 2)
- CRY1 (cryptochrome circadian regulator 1)
- PPARGC1A (PPARG coactivator 1 alpha)
- CRY2 (cryptochrome circadian regulator 2)
- FOXO1 (forkhead box O1)
- ASPSCR1 (ASPSCR1 tether for SLC2A4, UBX domain containing)
- NEUROD1 (neuronal differentiation 1)
- LRRC8D (leucine rich repeat containing 8 VRAC subunit D)
- ADCY8 (adenylate cyclase 8)
- IL6 (interleukin 6)
- PDK4 (pyruvate dehydrogenase kinase 4)
- CYP11B1 (cytochrome P450 family 11 subfamily B member 1)
- HIF1A (hypoxia inducible factor 1 subunit alpha)
- SIRT1 (sirtuin 1)
- ALOX5 (arachidonate 5-lipoxygenase)
- CEBPA (CCAAT enhancer binding protein alpha)
- HK3 (hexokinase 3)
- APLP2 (amyloid beta precursor like protein 2)
- PIK3R2 (phosphoinositide-3-kinase regulatory subunit 2)
- HKDC1 (hexokinase domain containing 1)
- PDK2 (pyruvate dehydrogenase kinase 2)
- SPACDR (sperm acrosome developmental regulator)
- WFS1 (wolframin ER transmembrane glycoprotein)
- HNF4A (hepatocyte nuclear factor 4 alpha)
- SELENOT (selenoprotein T)
- PTPN2 (protein tyrosine phosphatase non-receptor type 2)
- PYGL (glycogen phosphorylase L)
- NR1D1 (nuclear receptor subfamily 1 group D member 1)
- G6PC1 (glucose-6-phosphatase catalytic subunit 1)
- GCK (glucokinase)
- CMKLR2 (chemerin chemokine-like receptor 2)
- PPARG (peroxisome proliferator activated receptor gamma)
- MCU (mitochondrial calcium uniporter)
- NGFR (nerve growth factor receptor)
- SLC30A8 (solute carrier family 30 member 8)
- ADIPOQ (adiponectin, C1Q and collagen domain containing)
- NUCKS1 (nuclear casein kinase and cyclin dependent kinase substrate 1)
- FOXK2 (forkhead box K2)
- KLF7 (KLF transcription factor 7)
- GCGR (glucagon receptor)
- FOXK1 (forkhead box K1)
- USF1 (upstream transcription factor 1)
- FFAR2 (free fatty acid receptor 2)
- SLC2A4 (solute carrier family 2 member 4)
- G6PC2 (glucose-6-phosphatase catalytic subunit 2)
- PAX6 (paired box 6)
- INSR (insulin receptor)
- ADIPOR1 (adiponectin receptor 1)
- PCK1 (phosphoenolpyruvate carboxykinase 1)
- GCKR (glucokinase regulator)
- OAS1 (2'-5'-oligoadenylate synthetase 1)
- HK1 (hexokinase 1)
- CYB5R4 (cytochrome b5 reductase 4)
- TCF7L2 (transcription factor 7 like 2)
- STAT3 (signal transducer and activator of transcription 3)
- ADIPOR2 (adiponectin receptor 2)
- LEPR (leptin receptor)
- PRKAA1 (protein kinase AMP-activated catalytic subunit alpha 1)
- SLC8B1 (solute carrier family 8 member B1)
- INS (insulin)
- PARK7 (Parkinsonism associated deglycase)
- PRKAA2 (protein kinase AMP-activated catalytic subunit alpha 2)
- MBD5 (methyl-CpG binding domain protein 5)
- HNF1A (HNF1 homeobox A)
- IRS1 (insulin receptor substrate 1)
- STK11 (serine/threonine kinase 11)
- ADRA2A (adrenoceptor alpha 2A)
- CRTC2 (CREB regulated transcription coactivator 2)
- SOX4 (SRY-box transcription factor 4)
- RFX6 (regulatory factor X6)
- MLXIPL (MLX interacting protein like)
- FOXA3 (forkhead box A3)
- MTNR1B (melatonin receptor 1B)
- OBP2A (odorant binding protein 2A)

Link: http://amigo.geneontology.org/amigo/term/GO_0042593
